Disease: autosomal recessive spinocerebellar ataxia 11
Species: Homo sapiens
Database: Rat Genome Database disease ontology annotations
Description: An autosomal recessive cerebellar ataxia that has material basis in homozygous mutation in the SYT14 gene on chromosome 1q32.
Identifier: DOID:0080063
Synonyms: SCAR11; SYT14-RELATED CONDITION
Parent terms: is a autosomal recessive cerebellar ataxia
Evidence codes: IAGP association of genotype and phenotype

Genes annotated directly (1):
- SYT14 (synaptotagmin 14): IAGP from ClinVar; IAGP from OMIM; IAGP from ClinVar PMID:25741868; 1 more
